protein kinase inhibitor activity (GO:0004860)
Mus musculus, miEAA, GO Annotations indirect mature

microRNAs (46):
- mmu-let-7b-5p
- mmu-miR-10b-5p
- mmu-miR-1192
- mmu-miR-1306-5p
- mmu-miR-149-5p
- mmu-miR-17-5p
- mmu-miR-19b-3p
- mmu-miR-21a-5p
- mmu-miR-221-3p
- mmu-miR-222-3p
- mmu-miR-223-3p
- mmu-miR-291a-3p
- mmu-miR-291b-3p
- mmu-miR-294-3p
- mmu-miR-295-3p
- mmu-miR-301b-3p
- mmu-miR-302d-3p
- mmu-miR-30a-5p
- mmu-miR-30b-5p
- mmu-miR-30c-5p
- mmu-miR-30d-5p
- mmu-miR-30e-5p
- mmu-miR-320-3p
- mmu-miR-324-3p
- mmu-miR-340-5p
- mmu-miR-343
- mmu-miR-344d-3p
- mmu-miR-344e-3p
- mmu-miR-3473c
- mmu-miR-369-3p
- mmu-miR-374b-5p
- mmu-miR-377-3p
- mmu-miR-384-5p
- mmu-miR-410-3p
- mmu-miR-448-3p
- mmu-miR-495-3p
- mmu-miR-501-5p
- mmu-miR-503-5p
- mmu-miR-590-3p
- mmu-miR-669f-3p
- mmu-miR-669i
- mmu-miR-669j
- mmu-miR-694
- mmu-miR-7b-5p
- mmu-miR-874-3p
- mmu-miR-875-3p
